GO term: inositol-5-diphosphate-1,2,3,4,6-pentakisphosphate diphosphatase activity
Species: Candida parapsilosis CDC317
Database: Gene Ontology annotations
Description: Catalysis of the reaction: 5-diphospho-1D-myo-inositol 1,2,3,4,6-pentakisphosphate + H2O = 1D-myo-inositol 1,2,3,4,5,6-hexakisphosphate + phosphate + H+.
Identifier: GO:0052845
Parent terms: is a inositol diphosphate pentakisphosphate diphosphatase activity
Aspect: molecular function
Evidence codes: IEA electronic annotation

Genes annotated directly (1):
- CPAR2_407110 (uncharacterized protein): enables, IEA
